Organism: Homo sapiens
Source: DIANA-TarBase v9

Targets supported by HITS-CLIP (29):
- PDCD6IP (programmed cell death 6 interacting protein)
- SYT4 (synaptotagmin 4)
- HES1 (hes family bHLH transcription factor 1)
- THBS1 (thrombospondin 1)
- FBXO30 (F-box protein 30)
- ELAVL2 (ELAV like RNA binding protein 2)
- ATF7IP (activating transcription factor 7 interacting protein)
- MAPK6 (mitogen-activated protein kinase 6)
- UBR3 (ubiquitin protein ligase E3 component n-recognin 3)
- KDM2A (lysine demethylase 2A)
- TRIM2 (tripartite motif containing 2)
- SMC3 (structural maintenance of chromosomes 3)
- PCDH11X (protocadherin 11 X-linked)
- HERC3 (HECT and RLD domain containing E3 ubiquitin protein ligase 3)
- CEP120 (centrosomal protein 120)
- ENSG00000288637
- MEF2C (myocyte enhancer factor 2C)
- ROCK2 (Rho associated coiled-coil containing protein kinase 2)
- PHB1 (prohibitin 1)
- TMEM59 (transmembrane protein 59)
- HMGB1 (high mobility group box 1)
- HK1 (hexokinase 1)
- ANKIB1 (ankyrin repeat and IBR domain containing 1)
- OPA1 (OPA1 mitochondrial dynamin like GTPase)
- MEX3A (mex-3 RNA binding family member A)
- AHDC1 (AT-hook DNA binding motif containing 1)
- RAD50 (RAD50 double strand break repair protein)
- ENSG00000283782
- CSRNP3 (cysteine and serine rich nuclear protein 3)

microRNA: hsa-miR-513a-3p
